neurodevelopmental disorder with or without autism or seizures
Homo sapiens, Rat Genome Database disease ontology annotations

An autosomal dominant intellectual developmental disorder characterized by global developmental delay apparent in infancy, impaired intellectual development, and speech delay. Some patients develop seizures, and may show regression after onset of seizures that has material basis in heterozygous mutation in the CUL3 gene on chromosome 2q36.

Identifier: DOID:0061147
Synonyms: NEDAUS
Parent terms: is a autosomal dominant intellectual developmental disorder; is a syndrome
Evidence codes: IAGP association of genotype and phenotype

Genes annotated directly (2):
- CUL3 (cullin 3): IAGP from ClinVar; IAGP from OMIM; IAGP from ClinVar PMID:17576681; 4 more
- COL5A1 (collagen type V alpha 1 chain): IAGP from ClinVar PMID:25741868
